GO term: deacylase activity
Species: Canis lupus familiaris
Database: Gene Ontology annotations
Description: Catalysis of the reaction: R-CO-X + H2O = R-COOH + HX, hydrolysis of an acyl group or groups from a substrate molecule.
Identifier: GO:0160215
Parent terms: is a catalytic activity
Child terms with annotated genes: aminoacyl-tRNA deacylase activity (14); acyl-CoA hydrolase activity (21); deacetylase activity (28); NAD-dependent protein lysine deacylase activity (7); protein lysine delactylase activity (3)
Aspect: molecular function
Evidence codes: IBA biological aspect of ancestor; IEA electronic annotation

Genes annotated directly (1):
- PGAP1 (post-GPI attachment to proteins inositol deacylase 1): enables, IBA; IEA

Further genes annotated to more specific terms (64):
- DESI2 (desumoylating isopeptidase 2)
- NDST1 (N-deacetylase and N-sulfotransferase 1)
- SIRT7 (sirtuin 7)
- SIRT2 (sirtuin 2)
- SIRT4 (sirtuin 4)
- LOC481634
- LARS2 (leucyl-tRNA synthetase 2, mitochondrial)
- OARD1 (O-acyl-ADP-ribose deacylase 1)
- HDAC9 (histone deacetylase 9)
- PIGL (phosphatidylinositol glycan anchor biosynthesis class L)
- HDAC10 (histone deacetylase 10)
- YDJC (YdjC chitooligosaccharide deacetylase homolog)
- DTD2 (D-aminoacyl-tRNA deacylase 2)
- ACOT13 (acyl-CoA thioesterase 13)
- TARS2 (threonyl-tRNA synthetase 2, mitochondrial)
- PLA2G6 (phospholipase A2 group VI)
- ACAA2 (acetyl-CoA acyltransferase 2)
- SIRT6 (sirtuin 6)
- ACOT12 (acyl-CoA thioesterase 12)
- IARS1 (isoleucyl-tRNA synthetase 1)
- IARS2 (isoleucyl-tRNA synthetase 2, mitochondrial)
- HDAC7 (histone deacetylase 7)
- ACOT7 (acyl-CoA thioesterase 7)
- HDAC5 (histone deacetylase 5)
- VARS1 (valyl-tRNA synthetase 1)
- SIRT1 (sirtuin 1)
- THEM7 (thioesterase superfamily member 7)
- ABCD1 (ATP binding cassette subfamily D member 1)
- ACSBG2 (acyl-CoA synthetase bubblegum family member 2)
- LOC119865107 (D-aminoacyl-tRNA deacylase 2-like)
- HDAC6 (histone deacetylase 6)
- LOC480510 (alanyl-tRNA editing protein Aarsd1)
- HDAC11 (histone deacetylase 11)
- CLN5 (CLN5 intracellular trafficking protein)
- HADHA (hydroxyacyl-CoA dehydrogenase trifunctional multienzyme complex subunit alpha)
- NDST4 (N-deacetylase and N-sulfotransferase 4)
- NDST2 (N-deacetylase and N-sulfotransferase 2)
- A0A8I3NHI9
- DTD1 (D-aminoacyl-tRNA deacylase 1)
- ABCD2 (ATP binding cassette subfamily D member 2)
- ACOT11 (acyl-CoA thioesterase 11)
- HIBCH (3-hydroxyisobutyryl-CoA hydrolase)
- HDAC3 (histone deacetylase 3)
- ACOT8 (acyl-CoA thioesterase 8)
- AARS2 (alanyl-tRNA synthetase 2, mitochondrial)
- BAAT (bile acid-CoA:amino acid N-acyltransferase)
- VARS2 (valyl-tRNA synthetase 2, mitochondrial)
- AARS1 (alanyl-tRNA synthetase 1)
- HDAC1 (histone deacetylase 1)
- HDAC4 (histone deacetylase 4)
- AMDHD2 (amidohydrolase domain containing 2)
- HDAC8 (histone deacetylase 8)
- ACOT6 (acyl-CoA thioesterase 6)
- MACROD2 (mono-ADP ribosylhydrolase 2)
- ACOT9 (acyl-CoA thioesterase 9)
- SIRT3 (sirtuin 3)
- THEM5 (thioesterase superfamily member 5)
- HDAC2 (histone deacetylase 2)
- AADAC (arylacetamide deacetylase)
- MBLAC2 (metallo-beta-lactamase domain containing 2)
- LARS1 (leucyl-tRNA synthetase 1)
- SIRT5 (sirtuin 5)
- NDST3 (N-deacetylase and N-sulfotransferase 3)
- MTA2 (metastasis associated 1 family member 2)
